# ILshL

Organism: Caenorhabditis elegans
Source: WormBase anatomy annotations

Inner labial sheath

Genes expressed here (4):
- dpy-14 (Nematode cuticle collagen N-terminal domain-containing protein): WBPaper00027121
- inx-13 (Innexin): WBPaper00034741 | enriched, WBPaper00061340
- nhr-67 (Nuclear hormone receptor family member nhr-67): WBPaper00035106
- ptr-10 (SSD domain-containing protein): WBPaper00031917 | enriched, WBPaper00061340

Genes expressed here: enriched, WBPaper00061340 (296):
acl-11, aff-1, aqp-2, atf-8, atgp-2, axl-1, BE10.4, bed-3, best-13, blmp-1, bug-1, C01B10.11, C01C10.2, C01F1.5, C02F12.8, C03G6.17, C04A11.1, C06E4.2, C07A9.12, C08G9.2, C09B8.8, C09F12.2, C09F5.1, C11H1.7, C11H1.9,
C17G1.5, C23H3.2, C25E10.5, C26B9.3, C26B9.6, C30F12.5, C38C3.6, C43D7.4, C45E5.1, C49C3.15, C49C8.8, C54F6.12, C54G4.7, cdh-3, ceh-31, cepr-104.2, che-14, clc-2, clc-5, clc-8, clp-10, clp-7, col-177, col-9, col-98,
cutl-21, cutl-24, cutl-28, cyld-1, cyp-29A2, cyp-33A1, D2030.12, dap-1, dbd-14, ddo-3, dhs-3, dhsl-4, dis-3, dma-1, dyf-4, egl-38, exc-1, exc-12, exc-7, F08G12.11, F09C6.11, F10E9.12, F11E6.8, F13E9.11, F13H10.6,
F14D7.2, F16F9.4, F20G2.3, F22B7.1, F26D11.1, F26F12.3, F32A5.4, F33G12.6, F35H8.2, F44D12.6, F46G11.2, F47H4.2, F52C9.5, F53B3.3, F53E4.2, F54C8.6, F54D12.2, F55D12.1, F57G12.2, F58E6.11, F59B2.14, F59F5.7, faah-4, fbxb-2, fbxb-24,
fbxb-36, fbxo-11.2, fem-3, flcn-1, fln-2, flp-15, fmo-2, fmo-4, fox-1, frl-1, gcy-22, gegf-1, gly-3, gmap-2, gmeb-3, gpx-5, grl-1, gst-10, gst-21, gst-28, gst-35, gst-5, H05C05.4, hgap-2, hhat-1,
hhat-2, hil-7, his-48, hot-6, hrg-1, hsp-43, hum-2, ifa-1, ifa-4, ifb-1, inx-12, inx-5, K02E10.6, K02G10.5, K09H11.9, K11G9.5, K12G11.6, kcc-3, kri-1, kup-1, lact-2, let-4, let-653, lfi-1, lgc-27,
lgc-33, lgl-1, lipl-6, lpr-1, lpr-3, lpr-4, lpr-6, lron-14, ltd-1, M03E7.2, M03F8.5, M05B5.3, mab-31, madf-1, magi-1, magu-2, mam-8, marc-4, mca-2, mex-3, mfb-1, mnr-1, moc-6, mom-1, mup-4,
nas-13, nex-3, nhr-126, nhr-183, nhr-221, nhr-23, nhr-49, nhr-55, nhr-56, nhr-58, nhr-61, nhr-91, nlp-16, nlp-57, npr-36, oac-46, obr-2, pac-1, par-3, perm-5, phaf-1, phlp-2, pqn-35, pqn-83, pros-1,
ptr-15, ptr-22, pugs-4, R01H10.4, R03A10.5, R05G6.10, R08A2.5, R09A8.5, R11G1.2, rdy-2, scly-1, sdz-33, sdz-6, sel-7, slt-1, snf-3, spig-1, spp-19, sra-32, srd-54, srg-23, srj-38, srlf-1, srlf-31, sru-27,
srx-18, srx-74, srx-76, str-169, suox-1, swt-2, syx-2, T01C8.2, T02B11.6, T03D8.6, T04C12.11, T04C12.8, T05A7.7, T07F12.1, T10B5.10, T13C2.2, T19C3.4, T19D12.6, T23B3.2, T23F2.3, T25B9.12, T27E9.6, trpa-2, tth-1, ttr-15,
ttr-18, ttr-26, ttr-31, ttr-43, ttr-51, twk-16, txt-17, ugt-55, uig-1, vet-2, W03G11.4, W06A11.1, W07G4.8, W09G12.10, wrk-1, Y110A2AL.4, Y12A6A.1, Y20F4.4, Y22D7AL.6, Y32G9B.1, Y34B4A.4, Y38A10A.11, Y38H6A.5, Y40B10A.9, Y54G2A.11,
Y54G2A.26, Y57E12AR.1, Y69H2.3, Y71F9AL.10, ZC412.10, ZC412.5, ZC449.4, ZC449.5, ZC84.7, zfh-2, zig-8, ZK1128.7, ZK131.11, ZK470.14, ZK546.2, ZK563.2, ZK688.7, ZK856.7, ZK896.5, zmp-5, ztf-1

Identifier: WBbt:0004529
Parent terms: is a IL sheath cell; part of IL sensillum left; part of anterior ganglion (post)
